Organism: Homo sapiens
Source: Enrichr library Rummagene transcription factors
Set type: gene sets mined from supplementary tables of open-access papers
Resource: https://rummagene.com/

Genes (1175):
GDF5, KIR3DL2, CATSPERT, TACR3, MAML2, PSD4, ELP2, PCSK6, WDFY4, KRTAP9-4, PITPNM2, KIF6, LNPEP, REC8, ASXL3, ITM2C, NAA25, CD83, TBC1D9B, LY75, CHSY3, LTBP2, CDC42BPA, HABP4, THBD,
DDX4, TRIB3, JAK2, RP1, PKD1L3, ROBO1, MADCAM1, H1-10, SCIN, PYGB, TNXB, TAF1C, LBP, MIPEP, MUC4, DBN1, CUX1, RNF43, PDZD2, KLF1, FRMPD2B, MICALL1, ARPIN, GARS1, ICE1,
NRBP2, ADAMTS13, KPTN, CRYBG3, SORCS1, ATXN7L1, PTPRO, DCPS, PGAP1, MAT2B, FGD5, MYCBP2, RIGI, VWA5B1, ALKBH8, GRAMD2A, ZDHHC1, TSHZ1, LAMC2, SCN7A, FRMD8P1, MBD5, ABTB1, DDX54, ARHGAP18,
CRIP1, FAM20C, CDC45, CDC5L, PLEKHO2, TSEN54, ZNF518A, CRY1, TMEM161B, ABCC10, RNF157, ECT2L, EIF2AK3, CILK1, PCTP, ESS2, ERMARD, SLC22A5, GOLGA3, SLC35F1, STAM, KIF12, POPDC2, LSS, CELSR2,
ARSI, ARHGEF10L, STAB1, SPACA4, DRC1, TAS2R60, NOP53, PIPOX, PLEKHH1, ITGAV, LTN1, KIF27, PTPRH, KIR3DL3, SLC16A4, VPS13C, SEC24D, PDCD2, MMRN1, TBC1D4, GLCE, DNAJC24, MPP7, NIBAN1, DCT,
UGGT1, CCDC88C, SLC45A1, URB2, TAGAP, ABL1, SLC25A25, APOB, TMEM225, TXNL1, MSS51, CLK2, GAS2L1, COL8A2, TTC39A, ANKLE2, PIGO, SLC46A2, SYNE2, TAPBPL, POLR3B, OR51B4, CCM2L, PTPRQ, ADAMDEC1,
PHLDB2, STARD3, ZNHIT6, SPHK1, KMT2C, PLA2R1, CBL, AMPD3, ADAM15, ZDHHC8, LAMA1, SLC38A10, SLC2A10, CHD6, HUNK, GALNT15, MRPL28, PBK, DCST1, UBASH3A, NR2C2AP, SYT15, ALDH18A1, TMEM79, RBM20,
CABYR, CEP131, OMD, TDP1, CTSL, CLIP4, NADSYN1, GIT2, TBX10, ROBO4, PLEKHG1, ALDH4A1, TSHZ3, PPP1R11, GLRA3, SLC19A1, NVL, LRRC9, SLC26A9, R3HCC1, ARAP1, TMPRSS9, INPP5J, MFHAS1, DZANK1,
SDSL, NCOR2, TRIM36, RNF39, JADE1, SVOP, SPTBN2, HSP90B2P, GDAP1, URM1, LZTR1, WDR1, CYP1A1, CSMD2, ZNF750, OR4C3, TMEM8B, THEMIS, EIF2S1, PACS2, KRT81, CSRNP2, ADAMTS7, FHOD3, SH3RF1,
FRMD4A, PDE6C, CBARP, UROD, TRAPPC8, ADAM32, KRT33A, NISCH, SMG6, KRTAP9-2, STUB1, RB1CC1, ELAPOR2, TUBGCP3, ZNF608, C6, ANXA11, RTP2, ZSWIM4, PCM1, RUFY4, KIAA0408, HSP90AB3P, KAT6B, LY6E,
MRPS18C, CCDC57, GRPEL1, FAT4, LARP7, REV1, SLC2A14, TUT1, KIAA0930, SIRT1, MRPS25, TDRD1, RABL6, DENND2C, PPP1R26, ZNF880, ARFGEF1, ST6GALNAC4, NT5C1B-RDH14, UBQLNL, RARS1, FAH, OR12D2, CHPF2, KCNN4,
GAPVD1, CACNA1I, SLC13A3, SLU7, CKAP4, PLEKHG3, NOTCH1, TRMT6, CNTN3, RHAG, BLTP3A, RITA1, PKHD1L1, COL6A3, MVK, USH2A, KRTAP9-9, KIR2DP1, EP300, BBS4, DSG1, TMEM210, ZSCAN25, SPICE1, KIAA0319,
KRR1, KIR2DL5A, NOTCH2, ENTREP2, FANCF, ASAP2, KIR2DS3, BICRA, IPCEF1, MGAM, KRTAP9-8, NUP210L, AHI1, PRR14L, FAM107A, TBC1D31, MTERF3, KIR2DL1, ALPK2, AVPR1A, MFSD6, CRLF3, TRABD, RAPH1, SPATA19,
BUD13, CDK3, SSBP2, ZYX, FUZ, ZDHHC19, NMS, BANK1, TTPAL, INCENP, SLC39A4, KIR3DP1, CLEC18C, TRIM37, AIFM3, GRAMD2B, PRKCA, PTPN13, MRPL21, RAD51C, OR5B2, CRTC2, GPR158, NT5C1B, KRT7,
SLC4A3, KRT40, FCN2, COL1A1, DNAH7, C5AR1, EXOSC2, NECAP2, FRMD5, THRAP3, VPS13B, DGUOK, SARDH, ANO4, MRPL46, INPP4B, NANOGP1, GGA3, TCF21, LRRFIP1, CES4A, SYDE2, MAP6, POLE, TBC1D22A,
CKAP2, SCAF11, SLC22A4, GPR179, TJP2, DTX4, WDR17, CMTM3, SAA1, CTSV, IL17F, MYH2, UBR1, FER1L5, UBAP1L, MTA1, OR2A25, TMEM131L, MAST4, COG1, THBS1, MKKS, FGD6, MRGPRX3, DENND2A,
BTBD7, MRGPRF, GAK, HPSE, SF3A3, RGS18, CCDC66, CDHR2, MARK3, TEP1, NARS1, URB1, COQ7, SLC36A2, HELZ, LAMC3, SLC35B2, OR8I2, UBQLN3, ZNF648, CHST15, MTCL1, BRD10, CDON, COL20A1,
EXOC3L4, CRTAM, USP14, UVSSA, IGSF11, ACSBG1, SPHKAP, RECQL5, TUBGCP6, ZFYVE16, RAB7A, DAAM2, SLC36A1, ALG3, NEFH, OR10G6, GIPC3, S1PR4, NFATC2, ORC1, LARP4B, ZNF189, ZNF804A, POFUT4, CLEC18A,
TBC1D9, GSTM1, FRMPD2, OR8U3, EFCAB12, MAP3K5, GCM2, CRACR2A, LRRC27, SMCO3, SMG8, R3HCC1L, CLK1, ZFAT, KIAA1755, TMEM114, YWHAZ, TIGD5, PCED1A, ITPRID1, KIF21A, KCNH4, MPRIP, CCDC185, HECTD4,
FNDC3B, GRID2IP, OSGIN1, SLC25A45, CHFR, IRAG1, EFHC1, SLC52A3, RAP1GAP2, ZNF239, FKBP15, CHRNG, KIF17, POLH, NRDE2, TCF3, VAV2, DCTN3, AKAP1, RCAN3, RGL1, TMEM67, EXPH5, KIR2DS4, DHCR7,
DTNB, FAM124A, VARS2, ETAA1, CAMKK2, CD99, CPB1, ENPP3, AOX1, PLPPR3, ZDHHC12, TCP11L2, GJA3, EMID1, HID1, SPG11, PIK3C2G, STK36, NCSTN, ZNF286A, EMILIN1, ATP5PO, COL4A1, NPC1L1, RAMP1,
ADGB, KARS1, SLC4A11, WDR7, OSBPL1A, CENPM, MRGPRX2, TMIGD3, LCA5, EPS8L1, NAA16, SRRM2, SENP5, WBP2NL, AHCTF1, PPP1R12C, PI16, ZNRF2, MCM10, OR1B1, ATP2B1, LRP2, CDC34, NCKIPSD, SYBU,
TENM2, TBATA, KLF7, IFI27L1, PPRC1, UNC13B, TNIP2, KRT19, TMEM175, AKAP12, ELP1, CRACD, YLPM1, GPR155, KIR2DS1, DSG4, SNX25, TTC38, EVPL, HSPB9, ADCY9, MST1R, USHBP1, DOCK9, CMTM2,
SYNPO2, CORO2A, GPCPD1, PALM3, MRPS2, FHAD1, FRMD8, ISM1, TTC28, DNA2, MYOF, KAT2B, DHX34, RADIL, STRA8, BSN, LENG1, CCDC149, FCHO1, GHDC, ACTL9, SCFD2, NUDT13, PIMREG, TMEM170A,
IL21R, PRAG1, GCC2, COG7, AMER3, CHGB, ADGRE1, GGACT, TMEM232, ASGR2, MAGI1, RIOK2, BAK1, KIDINS220, PLEC, SERPINE3, SPECC1L, RELT, TRMT11, LDLR, ARMC12, ATG16L2, TMC4, TRIM6, FBRSL1,
METTL18, TMEM231, AK5, PPWD1, HOXC10, NPRL3, ALG2, TENT5C, PIEZO1, SCUBE1, PDGFRA, USH1C, CEP89, KRABD3, UBE2D1, BLOC1S5, SVIL, FCGR3B, GART, KIR2DL3, CDK5RAP2, SLC7A9, CDC42EP5, PLAU, ANO5,
DCAF1, FRRS1, KCNK7, CD46, FBN1, DCAF15, SLC34A1, MTFR1, CBR3, ADAM20, DGKH, EFL1, CCDC81, ZNF319, TEPSIN, LIG1, MPI, LAMA2, ANKH, ANO3, NHEJ1, MED9, CHCHD6, CCDC40, CCDC38,
CASP2, NDUFS1, SLC44A4, SLC35F4, SCAMP5, CYP4F3, WDR31, KCNU1, KRTAP9-6, KRTAP9-7, CALCOCO1, SERPINB5, TRDMT1, ADAD2, SETD4, RBM19, COBL, RAB11FIP1, HDAC11, RUNX2, KIR3DL1, SRXN1, PTPRN, KRT16, ATF7IP,
ERRFI1, LRRN4, ABCB4, TLE1, SLCO5A1, RTN1, KIF21B, NANOGP8, SPEG, HYAL3, NEU1, HSP90B1, FNBP1, PLD4, CDR2, NXNL1, OR51I1, MYH4, PRR11, EMG1, MOB2, DHX16, NSUN3, TTC23, CBFA2T3,
DARS2, SLC25A47, PDE4A, MAD2L1BP, SAMM50, CTTNBP2, UCP3, FOXI1, CREBZF, LRRC1, KRT17, CAPN12, SGK2, NDUFB8, BDP1, RRAD, DNAH10, KIF9, PHLDA1, TIGD3, SLC31A1, SPAG17, PTPRC, CCDC24, PLK1,
PDE1C, DCBLD2, TEX14, DZIP3, CEL, MSR1, GOLIM4, APOC2, TXNDC11, MCTP2, ZNF395, KIF26B, LRRC18, FRAS1, TMEM132D, TACR2, FBXL18, SIDT1, ARHGDIG, ZNFX1, AFAP1, LRP3, PTH1R, CLEC18B, WWP1,
RHBDL2, PARD3B, MTREX, ELL2, UBE2O, MAPK6, DNTTIP2, LENG9, OTOS, GPC1, INVS, LARP6, MS4A10, GSTM5, UNC5B, SRRM4, ASCC3, PRMT3, EZR, ABRAXAS1, NCOA3, SLC26A4, ZNF286B, STON2, MACF1,
SMARCC2, AP3D1, HIP1, CRYBG2, DTHD1, KCTD3, KLHL1, SLC6A11, TPST2, FBXO9, FAM161B, CCDC187, ZBED4, MCF2L, ESPNL, SAA2, TNFSF13B, PODN, NRG4, STXBP5, RELN, TTLL4, SPACA7, HEMGN, KRIT1,
VRTN, SHROOM3, CCDC124, LZTS3, SYT15B, EPS15, IL12RB2, CARMIL3, SMYD2, KRT74, CD5, PTPN7, ARMC3, TLN2, CLN3, EFNA4, CPLANE1, PCNT, NME8, PRUNE2, DCP2, PGAP3, IFI27, SETDB2, TRIM31,
KLHL30, GLIS1, ADGRV1, SFTPA2, VARS1, DYSF, ZNF521, OR4D5, NEURL4, SUOX, PARVG, TAF3, IQGAP3, ALG12, ARID5A, CCDC8, TRMT44, TNXA, RIOK1, MLXIP, ATRNL1, KIF14, USP6NL, STAC2, ANO6,
NPTX1, PIM3, GALNT12, PID1, CHL1, AHNAK, MIDEAS, SPEF2, KCNJ14, INPP5F, MS4A15, MASP1, OGFOD2, CHST10, ABHD1, MAPKAPK3, SUSD1, ANKRD27, POMT1, ABCA4, KIR2DL5B, WWOX, CPZ, OR51I2, TMEM184B,
DKK4, PTGR3, SACK1H, EPPK1, CNIH3, ADAMTS14, SPTY2D1, HMCN1, FYB2, STEAP4, PNPLA7, JPH1, HTRA4, SPATA3, ENTPD3, PARP16, OSBP, HSH2D, SCHIP1, EMC1, PIP5K1C, RAP2A, MCCC2, AGT, LRRC30,
GAA, NEBL, NLRP5, GALT, SETBP1, GPR107, USP24, DLGAP1, ZNRF3, ECT2, ALK, FBH1, VRK2, PPFIA4, BRIP1, EVI2B, MAP3K19, PLD2, FCGR3A, CFAP77, PBXIP1, SMOC2, ARHGEF5, BBS2, SPRTN,
ALMS1, THBS3, APC, SYTL2, BTNL2, RAB28, BEST3, TRPC7, POLR2M, RPL18, SFTPA1, KIFC1, VTI1B, CBX3, ABCF1, NCAPG, KLRG1, PNMA2, OXGR1, LRRC74B, MROH2A, SLC22A1, DCSTAMP, FANCG, POLN,
MSH5, FDX2, MTX1, LVRN, EFHB, RAPGEF5, GFI1B, AP5Z1, IFI27L2, ADHFE1, CMYA5, IGHMBP2, ACACB, INTS9, RASAL1, R3HDM4, MYADML2, CMBL, MROH6, ANKFN1, TASP1, MCM3, KCNG4, USP28, BMP6,
CARD14, OTOGL, ITGA7, ZBTB40, DNASE1L3, ARHGAP17, FIGLA, CNKSR1, ATXN1, COX20, MAP3K8, AMIGO1, TGM6, MDC1, CEP170, CRB1, CRB2, IRX6, SCUBE3, CCDC110, LPIN1, CNTNAP4, SFSWAP, UVRAG, TDRD9,
RUNDC1, FCN1, BICDL1, EIF2D, GTSE1, PLB1, AGBL5, ADAMTS3, MICU1, SEMA3E, NPM3, TRAPPC11, ITIH5, PRSS12, FAT3, QRICH2, AFM, PRKN, SNTB1, TBCD, CSF2RB, GPS1, ITIH2, DSG3, MADD,
FGF5, LCT, CHEK2, DHX33, PODXL2, KISS1R, ARHGAP21, COG5, IRX4, ZNF384, PSME4, TMPRSS7, CEP104, C2, SNED1, ABLIM1, EXT1, P3H4, SRGAP2, ZDBF2, ARID5B, HELQ, ATOH1, ATXN1L, KIR2DS2,
TXNRD3, TSPOAP1, KRT14, YBEY, SCLY, MYH15, CADPS2, PLCB2, SMG1, ROBO3, SH3TC1, NODAL, SLC68A1, PAPLN, OR8D2, KANSL3, TMEM100, JAM3, ST6GALNAC1, DCHS2, ZBBX, TMTC4, KIR3DS1, NFE2L1, ZHX2,
LHFPL7, CELSR3, LGR6, ALPK1, RAB11FIP2, SP8, LY75-CD302, WDR59, CBX2, CCDC77, EFCAB8, VWF, VGLL4, PIGZ, PPM1E, KIR2DL2, TMC2, FERMT3, AKR1E2, PKHD1, TEX2, REEP5, KIR2DS5, NIN, ANKAR,
FAM81B, LRBA, NANOG, OLFML2A, MYOCD, ERBB3, SIRPA, FREM2, H1-4, HEATR1, KCNK15, FDXR, EPSTI1, BFSP1, PPP1R13L, MASP2, LSG1, LAMB1, PAPPA, PEX26, ITPR3, ANXA9, DNAJC13, POP7, TEX15,
PIF1, LRCH4, KERA, CDC42BPG, OR12D1, UMPS, ZFYVE26, CBX8, SATB1, CNOT12, KRTAP9-3, DMXL2, BCAS3, KIR2DL4, ZNF394, HSP90AB1, BMP2K, TASOR2, PDE4DIP, COG2, ACP7, IGFN1, DCN, DCDC2, SLC2A3

Gene list: PMC9541747-AGE-53-680-s003.xlsx-TableS6-Table S6 Genes With Missense Mutations In Yaroslavl Cattle MAF 0 1 And FST 0 4 In The 1000 Bull Genomes Run 9 MAF
Study: PMC9541747
